pyrimidine nucleobase catabolic process
Pseudomonas aeruginosa PAO1, Gene Ontology annotations

The chemical reactions and pathways resulting in the breakdown of pyrimidine nucleobases, 1,3-diazine, organic nitrogenous bases.

Identifier: GO:0006208
Synonyms: pyrimidine base breakdown; pyrimidine base catabolic process; pyrimidine base catabolism; pyrimidine base degradation
Parent terms: is a pyrimidine nucleobase metabolic process; is a nucleobase catabolic process; is a pyrimidine-containing compound catabolic process
Child terms with annotated genes: cytosine catabolic process (1); thymine catabolic process (3)
Aspect: biological process
Evidence codes: IBA biological aspect of ancestor

Genes annotated directly (1):
- hpaC (4-hydroxyphenylacetate 3-monooxygenase small subunit): involved in, IBA

Further genes annotated to more specific terms (4):
PA0130, mmsA, PA0747, codA
